# GSK3B (glycogen synthase kinase 3 beta)

Organism: Homo sapiens
Source: KEA3, STRING library
Content: functional partners from STRING

Associated proteins (3422):
SPON1 PARG MYC PHF1 CACNA1S MYL11 EFNA5 UBE2E1 CABP1 TAF1B ZNF718 LMOD1 CDC25B AKR1B1 MLH1 RHBDL3 RHOBTB1 NF2 HELT MT-ATP6 GABRA4 RNF139 AMOT FRMPD2 CRHR1
RHOB ROR2 EVX2 TCP1 IKBKG MED12 CASP8 H6PD PSEN1 KDM4C DNAH7 AKT2 HSPB2 ANKRD27 MAP3K12 PARD3 ADGRV1 PLEC GLP1R PDE4A DNAJC1 EHMT2 CDK5 TNFRSF9 FBXW8
CLCN5 WNT2 RAB9A CSNK1G3 TPM2 HACE1 AKT3 BPTF PMS2 AR DICER1 WDR5 CLDN1 MATK ZNRF3 HIPK4 PPP2CA NFKBIA UBE2Z APPL2 CLK4 IRAK1 MAPK12 H3C4 MAP3K15
DUSP6 CTTN SGTB EIF4B TAF1A ATP7B MYOT PLCB2 NUP153 WNT16 SNAI1 ARL3 KMT2B DRD3 PGAM1 STK4 ACSM2A TBKBP1 SP8 ITSN2 CD4 MSN WIF1 E2F3 CDK4
FABP4 IFNA1 ACTN4 FOXL1 MAPK1 GLI3 PSMA3 AURKB PSMA6 FZD1 TM7SF2 SOSTDC1 PIK3R3 CPLANE2 GRB2 PGM1 DUSP16 HCN1 HLA-DRB1 STYX ARHGAP17 OCM2 SIRT6 KIF24 HLA-B
KIR2DL1 GSTO2 BRDT TERT GDF15 SFRP1 SDHC APOH CHRAC1 POLR2K ADRA2A PIK3CB ACSS3 CACNA1C NR2F2 VDAC1 SYVN1 SLC33A1 PLCH1 PDZK1 KLF11 USH2A FNTB MYBL2 GPX8
ANKS6 TNFRSF1B ECT2L CAPN11 H4C11 CYTH1 CHFR GAB2 MDM2 PTPRR ACTN2 TNFRSF10A RASSF1 PRCC LGALS4 POMC CCNB2 RPTOR MAF PERP SMARCA4 CCR6 LIFR NDRG1 FAM117B
HYCC1 ESRRG PACSIN2 AREL1 GDF5 TP53 ARL17A BOK FDPS MAP1S WNT8A PPP1CA PPA1 SLC3A2 ADIPOQ PKP4 PRPF40A UBE2N GYS2 YY1 MAP2K4 RPS6KA1 H3C3 MFN1 NAT2
CYTH2 IP6K3 LY9 PTPRA MAP2K7 BCL10 DSTN DNAH17 GBF1 PIGA ATP6V1B2 PTPRM THOP1 NR4A1 RPS27A CAP1 PPP2R2D SUMO1 PRKAA2 PARD6G MRAP RBFOX3 CALB1 CTDNEP1 DNAH12
PHACTR1 UBE2E2 TLR1 SH2D1A PRUNE1 ARL1 CDKN2A SLC6A3 KLK3 ABI1 SLC9A6 NEK3 MED6 TAC1 CHEK1 KLHDC1 CABP4 RASGEF1B KIF16B DACT2 RAP1A SYNRG PRKCB UBE2I H3C1
KLF4 NRG1 GATA2 DYSF POU5F1B DYRK1B MOSPD1 UBE2G1 APPL1 HEYL NFKB2 THBS1 UBE2O CIB4 CYTIP EMX1 SALL4 GRM8 ATP1A2 BRCA1 PER1 SYNGAP1 STON1 SMAD1 HPR
MYF5 BACE1 CASR IL7 DNMT1 FMR1 FBXO42 CNKSR2 MMP9 CTDSP2 CALML6 TONSL MYBBP1A IL3 RHOJ OS9 PTPN14 PI4KB MET KAT2B CYFIP1 CLK2 H3C13 RRAD MYO10
RAG2 GRAPL DLG4 PSMD14 TRH FGF8 DKK1 TGFBR1 AMFR PICALM PSEN2 TBXT TNFRSF1A IL4I1 E2F8 ACSM1 DPP4 TPR DOK3 DPYS HEY2 CBX3 MT-CYB MAPK8 TPPP
CRH BTRC BCL9L PALS1 PPP1R12B PRKACG RAB9B FKBP15 AGER RPS6KB1 KIF7 RUNX2 PAFAH1B1 CAPN3 DMAP1 SOX10 BCR KRT19 VPS33A TRIM29 NUDT6 GRK5 ALG1L2 SRPK2 RND3
CABP5 H1-0 PDCD4 EFNA1 GPX6 FCGR2B PSMB2 SMAD2 CNR1 SPHK2 GLI1 YWHAH CUX1 DNAH5 RPS6KA2 RAP1B SRD5A2 NF1 PTPRZ1 RASL11B SRF PDXK ROBO1 TMC1 EIF2B3
KIF25 TRIM2 NCKAP1L PSMD3 CCNH SDHA USP9X BLMH DRC8 PLD2 PLCD3 PTPRJ DOCK9 SAP18 CSNK2A3 CEBPD DPYSL3 APOL4 FAS PCNA FZD7 H4C7 CRK PGLS KIFC1
CHMP3 SMG1 CDC20 CCNE2 TOP2A DOK4 PACSIN3 HUNK IRS1 PSMA2 BAG3 SHC2 CBL H4C8 IL2RA CAPN9 IGHV3-15 LRIT1 GK SEM1 LCMT1 GJB2 NRXN1 DYRK3 SIAH2
NFATC2 POLR1B CYP2J2 CUX2 SERPINA3 CLINT1 DST DNAH9 RGS18 GJA1 GTF2I PECAM1 TNFSF10 VRK1 H3C11 ESR2 HK2 SGK3 PTPRT ZNF148 MYO9B PGM5 HSP90B1 NAP1L5 SLC2A3
CCND2 PLA2G4A MDK CEBPB NTRK3 ARL6 EIF2AK3 SOS2 SIRT5 MKRN2 TNFSF4 UBP1 DEAF1 PTPN3 HECW2 RGS12 PARS2 DIAPH1 PGC CUL5 INHBE RASGRP2 FOXN3 ZIC2 STN1
CDC34 MED10 ESRRB EEF2K COL3A1 TAX1BP1 STK32A CENPE CREBBP PTPN4 PIK3C2A HNRNPA3 A2M PLCD1 TXNDC9 SSBP1 WDR6 DHRS9 WDR62 FUS CD3E SLC1A3 TCF7 BIRC8 FOXD4L4
FAM193B AACS MAP7D3 TUBG1 IRS2 DNAH6 TAFAZZIN POTEB2 PHF13 LONP1 SMN2 NFATC1 PSMC6 FGF1 ACKR1 CHRNB3 GABARAPL2 WDR59 TNNI3K PGAM2 TRIM11 RND2 HGSNAT PDHA1 UBE2D3
CASKIN2 ENO3 NPPB RAB4A PDGFRA MOB1A PFKFB3 USF2 CDC6 CCDC138 FKBP11 DHTKD1 MAP3K14 CLK3 CARM1 DYRK1A TFCP2L1 PEX6 KLHDC2 FXR2 IKZF1 RGS16 UBE2T EFNA4 MAPKAPK2
SYNCRIP PGR MON2 NHERF2 CARD10 EPRS1 MLXIPL EPAS1 PPP1R16B RGS13 NUP214 GSR LRSAM1 ENTREP1 VAV2 MAP3K11 EPS15L1 ABCB1 NFYC IDE ANXA2 GSKIP PRPS1L1 H2BC21 SEMA5A
GDF3 TLR3 TNFRSF10B TRADD NCOA1 BMP10 NVL MMP7 SMC4 SPHK1 IP6K2 FGF16 H3C7 DISP1 CXCL1 AFG2A OCM HTR2C VAPA MAP3K7 CRY1 RET ITGB1BP2 TLR8 CLTC
CARD14 SHOC2 PARD6A KIF17 BCL6 ARPC1B WAS CALML3 SPAG5 EFNA3 SPP1 SIN3A UCHL5 CCL20 INSR LRRC39 SNRNP70 KANSL1 CHRM2 STK32B SUGT1 WDR48 KLF8 SMARCC2 ACO2
AURKA GRIA1 GLUL BLNK GALNT1 DDX3X UBXN2B ATF2 ZFPM1 HGS ATXN1 PREP ANKRD17 PPP5C TAF1D ARL13B SLC9A1 NQO1 FKBP8 HNRNPA2B1 NOXA1 RABL2B PDP2 PKLR YES1
PSMD9 FOXM1 FGF3 BMAL1 DNMT3A APOB STMN3 SLIT1 PTPN12 ACTR10 STAT1 CAMK2A EEF1G LMO2 KNSTRN OPHN1 JAK1 TRIM38 GCLC KIF11 PSMC4 CHAT BUB3 GNAQ CASQ2
PPIG ITGB3 PRKCD H4C13 VHL STK16 PTPA PRNP MGAM RICTOR CD5 ADAP1 HERC4 CACNA2D3 PCM1 UBE2B RAB6A FRS3 EFCAB11 MED15 WWP2 TRIM27 STRADB FOXO6 ATP2A1
ARL4C MAP1A RPL15 FRMD5 RAC2 HSPG2 OGT OMA1 CS SAG CD81 NAP1L6P TAAR6 FZD9 C4A RGS11 CTDSP1 PTGER4 CD3G TESC CNIH3 SRD5A1 EXOC2 MAPKAPK3 XPO5
PRKAR1A GJB1 NFATC3 CD44 ZSCAN4 SCN5A PPARA EPS15 PTBP1 MPDZ FHDC1 KDM1A CD3D HHIP IRF7 FZD6 SLC30A8 SLC9C2 MAP3K2 SHANK1 NKD1 TNS4 INS-IGF2 CD59 RPS9
ARF1 GRB10 KIF20A ACTC1 PAG1 HERC5 APC2 FBXW4 DNMT3B NUMBL RARB WNT7B BCL3 HIPK3 H3C10 PLXNA3 RBBP7 NFKBIZ RHO CD40LG MLST8 SSH2 OCLN FKBP1B DOK5
TRIM26 PRKN WNT9A CYTH3 PDZD2 COPS8 NME1 OLIG2 CSK ITGAX GNAT1 ELK4 GYS1 LRRC58 PARVB IGHV4-38-2 CLU PTPRE PRKAR2B ATF3 CNTN4 HSPA1A DNAJB1 CHP1 ENO1
FHL2 EPOR DNAH10 CNOT9 AZI2 LMNB1 SOCS3 EIF2B5 STK11 PRKAB1 DOK6 FBXO28 ERVW-1 PEX11A RAB7B PSMD4 RSPO2 SST LGR6 LRIG1 ASF1A SKP2 PATJ KIF21A OAT
CERS1 KIAA1614 ZMPSTE24 RTN4R UBLCP1 CAMK1 PSMC2 NOG TFE3 NEK6 NCR1 MAP2K3 VCL FOXP2 DNM2 PPP2R2C ANKRD50 STK26 VCP XBP1 ANK1 CLASP2 CYP7B1 CBX5 CBY1
INSIG1 ZFYVE1 NIN BORA TGFB1I1 RASGRP4 PPP4C NLRP11 ATXN2 SGTA GULP1 CEP43 POLL H3C12 KIF6 MSX2 NSF NKX2-2 FOSB PTPRC ERBIN ZEB1 KCNK1 RAB42 CRIPTO
TANK NFE2 ING3 NAE1 ERBB4 CDC25C JAK2 PTPN18 ZGLP1 NLN ARL5C CYP1A2 NR4A2 GPN2 PHLPP2 PABPN1 UCP2 NUB1 ACHE BAG1 APC UNC79 TJP1 MAP2K5 MARCKS
MUC1 PI4KA ACADM AGPAT2 FGF19 CASP2 ZMYM3 WNT1 BMP15 KRT31 NXN NTNG2 STK38 AGO2 POLR2E TMEM132A WNT5B DNM3 FRS2 CABP7 CD40 GRIN1 ORMDL1 HDAC1 PLCE1
CHP2 AATF PSMB6 ITPR1 DNAJC6 SLC18A2 EXT2 RHOF CDK3 FOXR1 ZNF622 EPHB2 MAP3K10 MYBL1 DUSP5 ELF4 LRP2 DRD5 PSMD12 ANKRD45 CCNO FCGR3A PRKAA1 CLIC5 RDX
H3C8 TARDBP IGF2 SHC3 ARL8A EGFLAM NOTCH2NLA RGS9 PI4K2A PTER SP7 PDGFB YWHAB HUWE1 DLX5 DNAJC27 ALX4 PTPN11 MMP2 CYP46A1 H4C9 FMNL1 TNS1 ADM TGFBR2
LCAT FAM174C TGFB3 RAB12 ACTR1B H4C15 PACSIN1 PTPN6 DMC1 MAOA SLC67A1 HCRT RAB7A NFE2L3 CHM FOXD3 CDK20 CHEK2 MAOB ADIPOR2 PDZD11 NELFB LRMDA RGS20 ARL4D
PSMC5 CDK2 LRP5L PRKCI CDKN1A ADAM10 ACSM2B MSX1 FOXL2 TLE1 RHOD STYXL1 ARHGAP27 CRB2 TSKS DIRAS3 TRIM59 INPP1 FGR DDIT3 NR3C2 FBP1 HCK APCS KCNA1
HHEX BLM ACVR1B ARID1B H3C6 H4C5 DZIP1L PPP3CA RGS19 SFRP2 GSTO1 H3C14 IGF1R LRIT3 FEN1 STK25 TSSK2 ADSL CSNK2B H4C2 WRN CLIC1 FADD GATA1 POTEF
PI3 BCKDK NR3C1 ARPC1A SSH3 NKX6-2 TLE4 CAPN2 MYO3B PIK3C2G VSX2 ZNF668 SRP19 RNFT2 DAB2 PTPN13 WNT5A KIF1C DIABLO HNRNPK RASL10A FGF12 NTF3 APOL1 CSNK1G2
MYO15A RPLP1 MELK PPP1R3A CFL1 POLR1D RASD2 PRKACB CLIC6 TFB2M FBXL3 CD34 PYGB WEE2 TAF1C CLASRP DDX41 NEK7 CDK1 ALK GAPDHS PPP2R5B MAP3K5 GADD45A STAT3
HSPA5 PPARD PPIF DBH PTPN7 TOB1 KLC2 INPP5E VSNL1 MLKL THBS2 WNT3 UBE2C CNTNAP1 ATF4 SPG21 GABARAPL1 PIM1 SYK NLGN3 ETNK1 RPS6 FBXO40 LHX1 SIL1
METAP2 REEP5 H2AX PRKAR1B YWHAE FOXN1 ZNF141 EPB41L3 TFAM KIF21B INPP5B PPP2R3B PYGM VAPB SLC7A1 SLC11A2 PRKX NAA50 APP NFKBIB SP1 FOXO1 PTCHD1 GRIN3A ERLEC1
LPCAT1 RHOG ZEB2 PRPS2 UBE2R2 RHOA ABL1 NGEF DRD4 TNNC2 SGK2 DCAF7 PLEKHO1 ARHGAP31 INPP4B MEF2D POLRMT DZIP1 KIF3A DNASE1 MARK2 IFT43 MYO7A PLAU AIFM1
SHH CTNND1 SIM2 NEUROG2 UTF1 DKC1 RAF1 ZNF644 UBE2A RERGL MYCN FOXI1 PIN1 NCAM1 SIX3 TTBK2 RASL11A CCND3 CUL2 TSN NID1 ZC3H14 USP32 XRCC3 POTEJ
PAX7 TBK1 UBQLN1 CCRL2 MYD88 MPP7 S100A8 NOS1AP DYNC1H1 HSPA9 PPP1R1B WIPF3 FCGR2A ZAP70 SLC4A4 KIF14 PINK1 TNFRSF17 KDR MRGPRX3 GSTA1 RBL1 RGS6 OGG1 ATN1
FKBP10 IFNA17 INHA PFKL RCOR1 MNX1 CRTC1 CTDSPL ARRDC1 MAPK4 MITF CHRM3 TUBGCP2 HAAO PLCB4 PSME1 SGK1 CDK8 UAP1 CXCL8 CFAP91 TRAF2 CBLB SLC2A2 PAX4
YIPF1 RAB11A PIK3R1 CPB1 PTPRB EIF4G3 ABI2 ACE IKZF3 UBE2D4 PDHB NR5A1 CD86 SIX1 ATXN2L EFNB2 COPS3 HAUS4 UBR5 HLA-DQA2 HMX1 KREMEN2 WASL UGP2 UBE2D1
AKAP8 FOXA3 CAMKK1 AFAP1L2 RYR2 ISL1 ACTG2 RHOBTB3 FZD4 POLR1G HFE GATA3 POU5F1 PLA2G6 ILK CLRN1 SOD1 BRCA2 TPX2 EFNB1 EGFR SNRPA ADRA2B ARL9 DAB1
NRGN GRIN2A MRPL16 PSMD1 POTED TPM1 SASH1 DKK4 PSMD10 BUB1B STK17B CCNG1 CSNK1D MAP3K6 STK39 NPR1 CDC73 FOXJ1 PTPRN CRYZ FOXK1 RPS6KA5 FOXP3 TLR5 PLCZ1
RBL2 FGF11 RASL12 BIRC2 ATP6V1A INSIG2 WNT10B HTR1A VAV1 PSMF1 HKDC1 PXK PNMA8B NR0B2 PNCK PSMD5 ENAH FBXL19 GIGYF2 POTEC TRUB1 MAPKAP1 CP TRIM72 MC1R
MYOG LCA5 ZNF562 HLX TACSTD2 KLHDC10 MAD2L1 CRB1 TLE3 MAP3K20 VPS13B FOXO3 DHH LMX1A DAPK2 KAT5 RPL10 STMN2 IRAK4 NR2F1 TNNC1 SEMA3A ADORA3 THOC3 KIF1A
C3 PCK1 ACSS2 NAP1L3 POLM RAD51B EN2 HAP1 HSPA4 RGS7 GNB5 ELP1 APOA1 CCNP STS NFE2L2 LRP4 DAB2IP DCTN2 NANOG MYL9 WWOX FRZB MYO9A PTPRG
RASGRP3 PLXNA1 GAK DUSP23 GATA6 BABAM1 EZR CRKL NEDD4 HIPK2 PLXNA4 PPP1CC SMARCA2 NINL NPL ATF7 ACBD3 IL1A NOTCH2 HELZ2 FTO CNPPD1 TRAP1 RNH1 CSNK1E
PAK2 LEFTY2 PPM1G AICDA SHC4 NLGN1 NODAL POSTN DLG1 HSPB1 ZFAND4 COL1A1 EYA3 GSTP1 LEFTY1 SULT2B1 ARL14 ARL15 STYK1 CDK10 GSTM1 MAP1LC3A AXIN2 PDE6B PPL
GDF1 NMT2 KIF27 CSNK1A1 PLCH2 FZD5 BMP5 CDH17 NCOA3 KIF5B RGS8 TNFRSF4 MAPK15 RHOH FGFR2 PTK7 ACTR1A CLK1 UBB PRMT6 KLF2 RALGPS1 FGF13 PSKH2 MMP1
HNF1A BMPR1A PPP2R5E AHR PTH PRDM16 SDCBP TP63 SOST ARRDC2 SNX3 KIFC2 SMARCA5 RPS6KB2 RALB CUL3 DUSP3 UBR4 MAP1LC3B2 DCX IL1R1 BRD3 CCN2 APOC3 SLC25A16
FOSL2 PIK3CG RALA GATA5 RHOT1 CALM1 RASA1 RDH5 PPP3CB ALG2 SHB CHKA ACTG1 PGK1 RASD1 VDR FZD3 OTX2 NFIL3 MAP1LC3B ARF5 FKBP5 COP1 MAPK8IP1 FOXR2
PROC CUL1 CASK ARRDC4 KIF5C CCNE1 SNCA COPS5 ESCO1 MCM4 GAD1 BCL2L11 STMN4 WDFY1 ATP5F1B EOMES HPRT1 SLC11A1 CADM1 FBXW7 HSF2 PPP2R5A PCK2 CABYR KIF4B
NES TXNIP CLIP4 ZBTB20 PHOX2B MCL1 HDAC9 OLA1 DCAF11 WNT10A PRKG2 CAPN5 RAD54L SPEN PSMB1 ANKRD44 STXBP5 GCG AFAP1 LMNA LOC102724560 TSSK6 RGS14 PTH1R FXR1
DSP BECN1 MAGI3 ACTL10 TFAP2A MSH2 AP5Z1 ITCH GRIP2 GEM RNF145 PLCG2 NEUROD1 NDUFV2 DYNC2H1 TPTE2 HNRNPA1 KDM6B INSRR IL12RB2 CCNB3 MRPL13 IL4 ARL10 HSP90AB1
HES2 REL YBX1 HES7 GOPC DERL1 PPP1CB AXIN1 DNAJC10 TSPEAR SLC33A2 ADRB2 BUB1 PPME1 TNFAIP3 JUP CDH10 AKAP9 CAP2 AKT1S1 NLGN4X TRIB3 BTBD10 LRRC49 ARHGEF2
HSD11B1 TSG101 GRAP RIPK4 ZNF804A PLCG1 HTR4 PSMA1 RAN KIF18B BANK1 SMAP2 ITPKC ERBB3 HMGB1 FA2H HCCS FOXJ3 PIK3C2B RRAS LRRC4B ZFPM2 FGF10 PDE4D BMP6
LRP1 IL18 H4C12 TJP3 GDNF TYMS RASGRF1 STAT6 MYO3A TEP1 PRORP SFRP4 DOK1 SMC3 BMP7 PSMC1 ALDH5A1 LRP8 RASL10B HSF1 CTNNBIP1 PEX11B SMO ERAS RASGRF2
CDK5R1 ZNRF1 SIRT2 FGF6 STXBP5L MT-ND3 NHLRC2 CCNI WNT8B MTHFR RPL7 SMURF1 NHERF4 PPEF1 SERPINA1 RUVBL2 RCAN1 ANTXR2 CRP PP2D1 ACSL3 HBB FZD2 KRABD3 WIPI2
PARD6B SORT1 ZNF408 SPTBN1 ODC1 SHC1 ACIN1 POTEG TYR HMGCR ATXN7 SRPK1 WIPI1 BOLA2 ADRB1 KIFC3 ACTB EIF4E2 H2AC7 LIPE TXN TNFRSF13B ACTRT2 ACTBL2 KIF4A
BMI1 HSPB3 DGAT1 CAPN15 MKRN1 B4GALNT1 H4C1 PAIP1 MIA3 EPCAM GFAP NGFR RAD51C GNAL ADRA1A ITLN1 ALPG TICAM2 DHX8 TNF RAB2A GPX1 PGK2 FOXE1 ABCA13
KCNA2 MMS19 PLCB3 PPP2R2B BAX NFE2L1 INPPL1 TSSK1B SLC2A14 BHLHE40 NAP1L2 TYRP1 MAP3K13 USP15 PPP2R1B SLC30A10 DECR1 COMT WDTC1 FUT4 SPO11 SLC6A4 DACT1 POTEI FOXD1
MAPK3 FGFR1 XIAP TFB1M MYL10 NEFH CSNK1G1 RAB1A RAB39A LBX1 CNOT2 PARVA MAP2 KIT GRIA2 CAMK1G IGF2BP1 MAP3K3 WNT2B TPTE ADIPOR1 TMEM47 GREM1 CNTRL GAS2
MYL6 NIM1K UBE2H PPM1E KLHDC9 MACF1 PIK3C3 ACSM5 CHRM1 CAMKK2 RPS6KA3 TGFB2 CHRNA7 ETS2 PTPN5 GDF2 GEN1 WNT3A ATP1A1 TBC1D4 EMB VTN DOHH NEB BOLA2B
F10 NOS3 PAK3 DEK TCF7L2 GRM5 A1BG-AS1 DUSP10 FASLG MAP3K19 BCL2L12 CAMK2B SLIT3 ATP2A3 GUK1 PAX6 KCND2 YWHAQ SORL1 RNF41 MNAT1 NOX1 PPARG MDM4 RPL13A
BIRC6 CR2 SPTLC1 ATP1A3 FAU CDX2 STAT4 RAB5A ATG2B GDF6 PEBP1 DUSP12 TLE6 ATP2B3 WHRN CHRNB2 WDR90 LDHA RHOBTB2 DNM1 EDC3 GPHN PRKCA PPTC7 NCOR2
TEC CXCR2 TTLL7 CCDC88A ALDOC VPREB1 UBE2S RPS3A NRAS FBXO32 TGFBR3 APBB1 PELP1 ATG5 FKBP1A DAZL ELF1 EGLN3 CDC42 DUSP19 SMAD7 DUSP26 PRKCQ H3-3A RPL10L
DPYSL4 PER3 APOE GAPDH PHRF1 OGA RGS1 CAMK2D LRRC1 GRK6 E2F2 KIF23 COPB1 RELA RABL2A PPA2 RSPH14 FRAT2 REM1 PSMB7 PSMB10 RELN SIRT1 ATP12A CNR2
LYPLAL1 MAPK14 REM2 PHB1 CREB3L2 TUBB ZNF394 RGS21 YWHAZ SIRT7 CDH2 GPR35 PPP1R12A VTA1 MSTN CYLD KIF5A BDNF TRIM28 FN1 IL9 TGM2 CDKN1B RHOC PTEN
EGLN2 MPO PPP4R1 ZHX2 AGRN DDX21 POLR2F CD48 TRRAP ARRDC3 DRD1 FKBP1C HSD11B2 LIG4 VRK2 RAB2B EPM2A TIMELESS CAT RSPO1 TAMALIN SNAI2 MMP12 GNB3 GATA4
MPP2 AURKC CACNG2 NR2E3 ENO2 NAIP TNFSF13B DRD2 E2F6 CD180 GPX2 MYRF CYBB KIF22 ATR ABCA2 CLOCK EBNA1BP2 UBR2 CREM HDAC3 MAX NPAS2 SAMHD1 HES3
NGF CCNG2 PSMB11 LGR4 GRK2 PITX2 GPT NRL GAS7 FOXD4 KCNK3 ANKK1 DLG5 AGL CUL4A H3-3B PTCH2 ANKRD6 PTPN1 PSMA5 PHETA1 SETD2 CALR GNA15 PRKG1
GALNT2 MMP14 CCNI2 RORB ASCL2 GNA11 SNCAIP NCKAP1 AKT1 NTNG1 PTGER1 BHLHE41 PPID PIM2 ALG11 TRAF1 TIMP1 CCP110 RPSA CDK18 TIAM2 PDGFA SSH1 FBXO7 PTPRO
HSPA1B FGF21 CEP112 PSMD8 MYLK4 ALDH1A1 TRIM63 PDP1 PIM3 CDK7 FOXD4L3 TAOK1 SOX1 ACSF3 GDF11 TNS2 DISP2 KIDINS220 SYN2 TRIM21 ACTL7A PBX1 VPS35 RND1 DLC1
RAC1 CREB3L4 GHR CREB5 ACSL4 UAP1L1 TP53RK SRRM2 RAD51D FOXF1 PSMD13 H2AZ1 TCERG1 GRIP1 ACTL8 AGTR1 THYN1 ESRRA SOS1 CAPN7 RALGPS2 YWHAG PTK2 FOXQ1 SMARCA1
DPY30 AGT DCT PDIK1L TRIM54 KLF5 GTPBP4 ARL5A ACTL9 HTR7 WIPF1 BMP8B COPS7A HNF4A ZFYVE19 KCNH2 PLCL1 CDC14B KIF2C ITPR3 TAF7L CYP2D6 SMAD5 ATP6AP2 STAT2
RABGEF1 PDK1 RHEB NLRP1 PPP2CB LNX1 CTSB NPAS3 SYN1 RGS5 RIT1 SPATA21 TGM1 ZDHHC8 CYFIP2 BCL2L1 CD47 RRS1 DUSP2 EIF4A2 HRAS KITLG MGMT INPP5K SHANK2
STH DNAH8 BTG3 SOD3 CYP19A1 TRIB2 ARL16 ODAD2 NCK1 STRAP MYO7B KCNJ6 CSNK2A2 TNS3 GPX7 PER2 RPA4 LYN FOXC1 MT-CO1 PSMB9 RBX1 CD8A MTDH CKAP2
DIRAS2 MARK4 NOTCH3 LARP1B DNTT TLR4 RAD51 EFCAB9 PLP1 DTNBP1 TNK2 PEX11G PDPK1 PPP6R2 IHH RAPGEF1 AMMECR1 HDAC6 TAGLN EXD2 PTPRD NFAT5 ACTRT1 PHF23 XPO6
TLR6 MOSPD3 PKM TNFRSF25 SRPK3 DLGAP2 SCAND3 SMN1 UBR1 UCKL1 GABRR3 HERC6 MCM7 RAB4B PPM1F TCF4 LRRC4 STYXL2 KCNAB2 CHKB PTPRH PIK3R2 BARHL2 BAZ1B EEF2
DIRAS1 LBR DDIT4 EDA CYP11A1 LRGUK HDAC2 LEF1 COQ8A ARHGEF11 UCHL1 TJP2 CASP10 SYNJ2BP RERG SUFU OPRD1 VASN PARK7 GNAT3 TFEB EIF4EBP2 IL17A PAK5 IGFBP1
MAP1B HSPA8 FGF20 HPCA SETD5 ITK MMP3 RPA2 DVL2 CFLAR CAND2 GRIN2B CD84 PIDD1 RORA ESCO2 BMP2 PTPN23 RPLP2 AK2 MECP2 STK3 ESR1 SFN QPCT
ATP7A MOB1B NKX2-1 PTPRN2 ALMS1 ASL CREB3L1 CTNNA1 PXN CTBP1 DERL2 LMNB2 KEAP1 POLR1E CHRNA4 CDH1 CDKN3 MBP PPP2R5C PIK3CA MYCBP EDA2R MAPT PRKACA CLIP2
DHCR7 BACE2 PRDM14 ACAA1 OSR2 SYP TSSK4 SAP30 ARL4A RB1 DNAJC7 EFCAB7 B2M NR1I2 PPP3R1 FOXH1 SPART GHRL DUT FOXF2 TH FOXK2 RMDN2 NOTCH1 RIPK2
ATG7 CD244 PSME3 ESYT1 LIN28A PLAT SPARC SMAD4 DIAPH2 CABP2 HDAC5 MYB ANKFY1 GDF9 CDKN2B BICD1 GHDC TUBB2A AFP HSP90AA1 H1-2 TBL1XR1 FBXW11 BICD2 ALB
UPF3A CAPN6 HES1 PAK4 ANTXR1 PSMD11 DNAJB2 HMOX2 TSC2 BIRC3 PLCB1 MYL2 ACTRT3 CSF3R ERBB2 KAT2A EPO TRIM25 HOMER1 CCL2 MAPK7 CD28 H2AC18 CRMP1 CSNK1A1L
OPA1 EFNA2 STK32C PALS2 NLK PAX3 DAAM1 SETD1A CREB1 PTPRS ARRB2 PPP6C KLHL29 PARD3B DUSP13B ICAM1 MORF4L2 PPEF2 EFCAB3 HPGDS MAF1 ANXA5 POLR1F UBE2J1 NAP1L1
PGAM4 GPR143 OTP UBE2E3 KDM5A KHDRBS3 DRG1 IGLL5 RXRG KL DMD GDF7 THRA VEGFA NRDC EIF4G2 EIF4A1 TXNL1 PRPF40B TLR9 CUL4B PPM1N ACSS1 PSMA4 PUM2
ANKRD29 CAPZB ITGAM HEY1 NEDD4L NCK2 CORIN NFATC4 POLG KIF1B AJUBA ATG3 CA8 CACYBP PSMB5 ACCS NCCRP1 UCP1 HECTD2 JPH3 PTPRQ UBE2K PPM1L MYL1 NOTCH4
ABCG2 MYNN ADAM17 LRPAP1 TMEM41B UBE2D2 PDK3 MORF4L1 DYRK4 SLC16A2 IL2RB TNFRSF11B HDAC4 HGF NCOR1 CD226 HSFX2 AIF1L CTSK RAB25 DNMT3L ACTA1 NRP1 PTPRK GJC2
NDE1 IGHV3-11 SREBF1 ACVR1 ITSN1 CTNND2 MAFA USH1G PENK IMPA1 TRIM4 SPICE1 RNFT1 MYSM1 DUSP1 SRA1 ACTN1 POTEM CAST SPG7 NPEPPS TNKS LRRC55 APOA2 PTGER2
TLR10 DDX53 FOXN4 SLC2A1 DKK2 SMAD9 RHOU GPS1 EBF1 CEP350 HSFX1 PDCD1 TRIM3 PSMB3 CIB1 PLK1 TP53BP1 PLXNA2 KIF18A MT-CO2 FGF5 VRK3 RGS10 MRTFA CAPN14
FAM13A MIB2 CAPN1 PTPN22 RPS6KA4 FCER1G ATF5 HTR2A CAMK2G PBK RAB14 MOS PSMD2 KDM4A DNHD1 PTGS2 PAK1 U2AF1 BTK CLSPN POLR1C PDE4B EFNB3 DUSP15 PHF20
GPX4 ADAR PSMC3 RNF7 FEZ1 COX4I1 UCK2 GIP ARL5B SLIT2 TBC1D7 IQGAP1 TBX21 EGR1 DOK2 TLE2 ACTA2 ABCA1 BMP8A KIF19 SLC9A9 CASP7 ARID1A MC4R ACSM6
MIXL1 OCRL CLASP1 ORC1 HERC3 TNIP1 RAP2A FKBP3 PKN2 PPP2R1A PTPRF CAV1 ALPL INHBC PPIA APOL2 PIK3R4 MAP3K8 LDLR POLR1A DHCR24 GHRH TRAF7 PPP6R1 CCNB1
BCHE CASP3 ARF3 E2F4 PNPLA6 VASP ACTL7B FRAT1 CYCS JUN FOXJ2 POLR1H TMEM98 RNF11 SFPQ SLC27A1 MAP2K6 CNTLN H4C6 HTT TNXB PTPRU ZDHHC17 CHRD SUB1
ADAP2 ILKAP RYK LNX2 ARHGAP1 APBB2 UBA52 GDF10 TPH2 BCAR1 ITGB5 DYNC1I1 GRIK4 CD82 TAB1 DERL3 GNB4 ARL8B IL2 ARRB1 FBN1 CDH3 ITGB1 TSSK3 SH2D1B
PROM1 SRC APLP2 EIF4EBP1 SMAD6 PTPN20 UBE2L3 FCSK TRPS1 EFCAB13 HOXC8 PSENEN RNF220 CBX1 AKAP1 FURIN ZFP42 CCDC6 PRDM10 GABRB2 FOXO4 THY1 HES4 TNKS2 TNFSF11
BCL9 ING2 PSMB8 MAP3K4 PRKAB2 FMN2 AIMP1 POLR2H CDKN2D LIF CRY2 JARID2 DLG3 REEP2 HPS3 BSG ARL17B ALG1 SKP1 TRAF3 PAX2 IRF3 PTPN21 CDK17 TIAM1
IRF5 BAD ADH1C FGD1 UMPS IFNA2 TAS2R1 GRIK5 ELAVL1 SRGAP3 NOX4 NTF4 KLF12 LEP CECR2 IL6 ANK2 MYH6 JAG2 MAPK13 NDUFAB1 RBPJ PDGFRB PHF21A DYRK2
KDM6A TEN1-CDK3 EGF E2F1 GAS2L1 RIPK3 PSMD7 ASPSCR1 FOXP1 KCTD20 TRAK2 SYNE1 IL1B ADRA1D DAOA G6PC3 PLCD4 LOX EVX1 UBE3A AIDA PRKAR2A INPP5D PKP2 DOT1L
DNM1L FGF2 PSD3 TRIM9 KRAS TFCP2 TWIST1 PPP1R2 DISC1 DPYSL2 PAX8 ALDOA FOS ADRA1B CMSS1 ADAM33 PUM1 NEK2 MYPN CDC25A KMT2D SLC2A4 TRIM68 SMURF2 MAST1
MCM2 KIF20B E4F1 GNB1 EYA1 PPP3CC PPM1A INVS PPM1K RGS3 VLDLR FGF4 MARK1 IL10 TBX3 UBE2W DTX4 SASH3 ETNK2 STUB1 PFKFB4 ADGB ITPKB PYGO1 CASP1
MRAS CLDN8 G6PC1 PTCH1 DVL1 POLR2A AIF1 MCM5 RAP2C IGDCC3 CTNNA3 CAPN12 NBL1 CACNA1A ARCN1 DNAJA1 BRD2 MAP3K21 ADRA2C EN1 ACTR2 CARD11 RAC3 CHI3L1 DNAL1
PLEK PPP3R2 GABARAP PPP2R3C ACTL6A FKBP7 DROSHA PSMA7 FUT8 DUSP4 WNT7A VCAM1 MYL6B FLII CALML5 SREBF2 FOXE3 WARS1 NKX2-5 SEC31B RASGRP1 DEFB4A SLAMF1 BMP4 YAP1
GCK INHBB EFCAB6 FOXI3 TANC2 CXCR4 PRKCE FOXI2 ALPI H4C14 PSME2 SIRT4 SLAMF6 TPH1 FZD10 SMAP1 CTLA4 H4C4 STK17A MYOD1 KMT2E IFT54 GNAI1 CAND1 DVL3
RABEPK TRIM37 RXRA PIK3CD CAV3 CCND1 PPM1B PASK ADORA2A CAMK4 MYOCD IL15 DYNLL1 ASCL1 PTPN9 STMN1 RYR1 BIRC5 SCGN WASF1 LTBR PRODH BRSK1 PPARGC1A SPATA13
BUB1B-PAK6 ASCC1 SFRP5 PARP1 IP6K1 MME NBR1 FRK GSK3A FBP2 KREMEN1 NKX6-1 UPK2 GNAT2 COL2A1 ALG1L1P FOXD4L6 RRAS2 FOXC2 NR1D1 AFG2B POTEE ATXN3 GLCE ZMYM4
DAPK3 ARHGEF4 IL16 MYCBPAP WEE1 ZNF618 PDZD7 H3-5 DOK7 DTX1 WDR12 TYROBP CETP SRGAP2 GRAP2 KDM1B S100B VIM DKK3 H2AC20 ERCC5 SLC1A2 PORCN ZNF641 MT-ND1
PDE1A FGF7 MAPK9 DNAH2 CTSD CCKAR ARMC6 CDKN2C PPARGC1B EYS FOXN2 SAMD5 ITGB4 HLA-DRB5 EIF4G1 WNT9B RGS4 NTRK2 PRICKLE1 IGF1 AMH INHBA AK1 CFL2 GNAZ
GZMM MTARC1 GRB14 ARRDC5 PRKDC HSF4 PKN1 FOXD4L1 STAT5A NCSTN ZNF627 LONRF2 CD2AP INPP5J USF1 VDAC2 C1QBP MUSK DNAH1 TAF7 MAPK10 ALDOB H3-4 INF2 RBM3
XPO1 EPHA1 SOAT1 TSNAX AMER1 CREB3L3 ANKHD1 WWP1 ASH2L TRAPPC4 GAP43 BRD4 CALB2 LIG3 CCNA2 FKBP14 TNIK MAPK11 POLR2B CAPN8 CLPB HMCN2 IRS4 ATP2A2 STX8
CLIP1 CAMK1D COL1A2 TGFB1 DEFA1 ARL11 KCTD3 SLC8A1 MEF2A BMP3 MAP2K2 EP300 DUSP9 JAG1 CALM2 DSTYK ITPKA TFEC FZD8 SLC37A4 NHLRC1 H2BC1 HNRNPD CEBPA RIPK1
MYCL PHF20L1 GLI2 ANK3 RIT2 WNT6 FIS1 RHOT2 UBE2U RESP18 KLRD1 CCN4 CAV2 SLC4A7 CDK15 CALM3 UBE2L6 CSNK2A1 RPLP0 RHEBL1 ATAD1 PYGL SIAH1 NFKB1 SPG11
STK40 ANKRD40 PSMD6 HK3 GPX5 TAB2 REN BGLAP SPRTN H3C15 CHRM4 TRIB1 RELB ABCA7 SIN3B GAPVD1 HLA-DRA PTCRA APOA4 NOS2 CD2 HK1 LRP1B PAX5 NMT1
TMSB4X TLR7 SMARCC1 IPMK ASB14 EZH2 DIXDC1 TTN BRSK2 CALML4 SOX9 SH3YL1 UBC NAP1L4 SF3B1 MKI67 SPDYA MFN2 FKBP6 IFT57 STK38L PRKCZ AP2S1 PPP1R3C UCK1
HTRA2 MYL4 FGF14 STIP1 USB1 LRRK2 SPTBN4 GPT2 DLL1 SAFB TRAF6 KCNK2 MEF2C VAV3 ARF6 MCU POU2F1 PROX1 ARHGAP35 MOGS FKBP2 ACSM3 DOCK4 FOSL1 RCAN2
LTB RHOQ H3C2 LPA FOXD4L5 CD274 PVALB H4C3 CBLC DUSP29 WDFY2 FOXG1 KANK2 TBC1D25 PATZ1 RBBP4 GPX3 TSPO PSMA8 LRRK1 SQSTM1 PTK2B CDC7 SAMSN1 HNRNPA1L2
FKBP9 RGS2 OPRM1 MAP3K1 ULK3 GABRB3 FOXA1 NUDT12 HP CREB3 NFU1 LGALS3 SYNJ1 GRIK2 SPATA17 NOS1 GGNBP2 EARS2 POLR2L PDK4 IVNS1ABP ACACA NDEL1 E2F5 HES6
C4B MINK1 PPP2R3A CDH5 ACSM4 FOXD2 HIF1A APAF1 NUMB ATF6 HIPK1 FKBP4 DDX6 CACUL1 WNT4 POTEH CXCL12 GRID2IP DEPTOR ATAD2B PSME4 TAF4 DELEC1 MYT1L ATIC
ATM TBP LCK FGF9 LIMS1 CSF2 EDN1 BSCL2 WDR64 LGR5 SYNJ2 CNBD2 PCSK9 NHERF1 MYL3 MAG JAK3 MAPK6 STK24 ADCK2 NME8 MAZ ZNF12 CNTNAP2 ADORA1
ACLY IFNB1 PPM1D SOX2 LRP5 IFNA21 PPP5D1P PIAS1 TRIM23 IFNG OXSR1 MDH2 CAPN13 PPP6R3 GBA1 CROCC TPCN2 HSPBP1 PTPN2 HOXB4 PNRC2 MAP2K1 SOCS1 FLNA USH1C
SERPINE1 BIK DDX5 RGS17 DUSP7 DNAH3 DNMBP THEM4 HMOX1 ABI3 DUSP22 PPP2R2A SIRT3 MEF2B AKAP11 INS WT1 DAAM2 HOOK2 RAB11B YBX3 CDK14 DAO GIPR SOX17
MCF2 LRP6 RNF141 TBXA2R RARA GALNT3 BCL11A FMN1 PLA2G2A LPL BAAT NPC1 CTNNB1 NADK HOXC10 CAPN10 CASP9 ASPM GNB2 H3-7 ROR1 PTGER3 UCP3 STAT5B POLR3D
NAMPT MIB1 PLCL2 BPNT1 RACK1 ASTN2 SRGAP1 CTSL DPYSL5 GOLGA6L2 CIITA HADH RAP2B IGFBP3 RTRAF TLR2 DUSP8 ARMC3 GBX2 NTRK1 TTBK1 CNOT1 DLG2 PFKFB1 PSMB4
VDAC3 DCTN1 PKMYT1 CDK6 TUBB4B PDK2 IGHV3-43D NEDD9 FOXA2 GAS1 EDAR VAMP7 TCF7L1 NCOA4 TTR TOX RAD52 PHLPP1 FYN RAB39B ALPP SOD2 MAP3K9 FOXS1 ZIC1
ARF4 EIF4E1B CDH9 WNT11 CEP250 CCN5 WDR38 DEFA1B CTNNA2 AUTS2 DCP1B ZNF746 TSC1 DCP1A PFKFB2 TOP1 MT-ND2 PRPS1 PPP2R5D JAM3 DNAH11 ADRB3 CDK9 SMAD3 BARHL1
CDK16 NUDT9 LYSMD3 PSKH1 RNF112 DPYD CDH13 ABCC2 EIF4E NKD2 COPS2 PPOX CENPA GIT1 EGR2 RHOV ALDH18A1 MTOR H4C16 CALN1 EPM2AIP1 PLD1
